GO term: pronuclear fusion
Species: Danio rerio
Database: Gene Ontology annotations
Description: The merging of two pronuclei in a fertilized egg to fuse and produce a single zygotic genome.
Identifier: GO:0007344
Parent terms: is a karyogamy; part of single fertilization
Aspect: biological process
Evidence codes: IBA biological aspect of ancestor; IDA direct assay; IMP mutant phenotype

Genes annotated directly (2):
- irag2 (inositol 1,4,5-triphosphate receptor associated 2): involved in, IMP PMID:12874114; IDA PMID:22542100
- bmb (brambleberry): acts upstream of or within, IMP PMID:22863006 | involved in, IMP PMID:22863006; IBA
